Gene list: TG(22:5(7Z,10Z,13Z,16Z,19Z)/20:0/22:6(4Z,7Z,10Z,13Z,16Z,19Z))
Species: Homo sapiens
Database: Harmonizome dataset HMDB Metabolites of Enzymes
Link: http://www.hmdb.ca/metabolites/HMDB55817
Set type: metabolite
Association: protein-metabolite associations by manual literature curation
Measurement: association by literature curation

Genes (34):
- APOA1 (apolipoprotein A1)
- APOA4 (apolipoprotein A4)
- APOA5 (apolipoprotein A5)
- APOB (apolipoprotein B)
- APOC3 (apolipoprotein C3)
- APOE (apolipoprotein E)
- CD36 (CD36 molecule (CD36 blood group))
- CEL (carboxyl ester lipase)
- CES1 (carboxylesterase 1)
- CETP (cholesteryl ester transfer protein)
- CPT1A (carnitine palmitoyltransferase 1A)
- CPT1B (carnitine palmitoyltransferase 1B)
- CPT2 (carnitine palmitoyltransferase 2)
- DGAT1 (diacylglycerol O-acyltransferase 1)
- DGAT2 (diacylglycerol O-acyltransferase 2)
- LIPA (lipase A, lysosomal acid type)
- LIPC (lipase C, hepatic type)
- LIPE (lipase E, hormone sensitive type)
- LIPF (lipase F, gastric type)
- LIPG (lipase G, endothelial type)
- LPL (lipoprotein lipase)
- MGLL (monoglyceride lipase)
- MOGAT1 (monoacylglycerol O-acyltransferase 1)
- MOGAT2 (monoacylglycerol O-acyltransferase 2)
- MOGAT3 (monoacylglycerol O-acyltransferase 3)
- MTTP (microsomal triglyceride transfer protein)
- P4HB (prolyl 4-hydroxylase subunit beta)
- PLB1 (phospholipase B1)
- PNLIP (pancreatic lipase)
- PNLIPRP1 (pancreatic lipase related protein 1)
- PNLIPRP2 (pancreatic lipase related protein 2 (gene/pseudogene))
- PNPLA3 (patatin like domain 3, 1-acylglycerol-3-phosphate O-acyltransferase)
- PNPLA4 (patatin like domain 4, phospholipase and triacylglycerol lipase)
- SLC27A1 (solute carrier family 27 member 1)
